SCC25
Homo sapiens, Harmonizome dataset CCLE Cell Line Gene Expression Profiles

Human squamous cell carcinoma cell line; established from the biopsy of a squamous cell carcinoma of the tongue of a 70-year-old man. (BRENDA Tissue and Enzyme Source Ontology, BTO_0003774)

Set type: cell line
Association: gene-cell line associations by differential expression of gene across cell lines
Measurement: gene expression by microarray

High expression (223):
CXCL11 MMP9 PTGS1 LOC100506731 RAD23A SLC31A2 PML TP53AIP1 GPR50 BNC1 GARIN5A ZNF474 ADRA2B MRPL48 PKN2 LAMC2 SPATA1 DIPK1A TEX55 DR1 ANO1 P3H2 PTGFRN N4BP1 DNTTIP2
IRF9 ITGB6 DMP1 LOC100130264 ITGA5 PWRN2 NECTIN1 KRT6A CXCL10 GNAI3 PAAF1 CAB39 SACK1A ZP4 DEFB118 WDR47 MRGPRX3 KRT5 SLC25A24 CORO6 SLC71A1 PARP12 ANKRD31 IL20 RTP3
DNAH17 RTCA KRT14 LRRC8C GBP1P1 GJB5 BDKRB2 ALOX12 CNGB1 LCOR CPN2 FADD C7orf57 GALP APOBEC4 TP63 PNLIPRP3 ARAP1 GBP6 MMP13 IFNL2 STOML1 TTLL11 PMFBP1 KIZ
KRT6B TMED5 DUOXA1 ANAPC15 LAMTOR1 PTPRK PPP1R14C GSX2 AIM2 IL36G DSC3 CASQ2 TREM2 DUSP7 PSMB2 TMEM167B SLC13A5 MESD COL17A1 DRC11 KCNS1 FOLR3 MYOT IRX4 TPD52L3
HLA-F LUZP1 PDPN TSSK2 KRT31 STARD5 KRT75 CCNK TYMP TRPV1 CFAP251 GPSM2 FDCSP RELT PTHLH KY B3GNT5 LYPD5 GJB3 PSMD2 SRD5A2 F3 P2RY2 SHCBP1L FBXO39
IFIT3 GJB6 LOC100507033 RNASE7 CSF2 TMPRSS11D PER1 HTR4 GBP1 TMEM212 CERS3 PTGS2 DUOX2 CDKL1 MAP7D1 RACGAP1 SACK1C OAS3 GPR32 GPR153 AKAP4 IRF6 IFIT1 PC C4orf17
ZNF80 RTTN IFI27 SLC7A8 TNFAIP3 TRIM21 TSPAN5 OAS2 DUOXA2 FLRT2 LYLDT1 COL22A1 SULT4A1 GPR68 IFFO2 TRAV5 RPS6KA4 ABCC9 LRRC74A CTSK MTSS1 TLL1 SH2D2A RAX2 CCN6
SP110 CKAP4 UBE2D3 USP31 DISP3 GTF2B KCNJ15 MYO1B TEX13A MYL7 RAB6A IFNL1 SH3BP1 KCTD1 PARP9 GPR26 SLC15A3 DUOX1 CYP27B1 BCAR3 CALML3 JOSD1 DDX60 SLC9A1 TFAP2D
ALG14 IL9 GJB2 RBMXL1 FRMD7 CACNG5 ITIH6 SEMA4B LAMB3 GPR137 CLCA2 SLC16A1 STPG1 KRT16 IL20RB RTP4 TENM2 CNGB3 MAN1B1 BICD2 TRPV5 PKP1 CFAP47

Low expression (300):
ARMC3, UTP3, LOC100505716, ANKRD18A, ALKBH7, RFX4, C3orf85, HS2ST1, TMEM135, ABCC11, ZBTB21, LOC100506331, TAAR9, LONP1, CREBZF, PEX1, NDUFA3, PHOSPHO2, EFCAB7, LOC100505784, MPND, ULK3, PKN1, UBXN8, PGS1,
BLOC1S4, TMEM129, SLC30A9, ATP10A, LCORL, LINC00314, SPMIP6, NDUFAF7, DPP10, ITIH1, NUDT9, GBA2, UCKL1, RPL38, RPL36, CHTOP, C19orf44, LINC00588, FAM50A, PLPPR3, RNF169, C2CD2, RGS1, SLC5A1, ANKRD28,
PRDM15, USP33, CEP350, KCNA5, SYNGR4, ZNF814, USP6, GET1, EMSY, IL38, PCMTD2, ACADM, TREX2, ZCCHC4, FDPS, ETNK1, SLC25A51, SPAG11B, SPPL2B, MKKS, NLRP9, COL6A6, KANSL3, GCNA, PCK1,
ZZZ3, ACBD6, ATG4C, UQCR11, OR1J2, SLC25A2, APPL1, MYSM1, HIKESHI, ZYG11B, FOXR2, SELENOF, NDUFA7, C2orf80, INTS4, IGLV4-60, RAB39B, CDC34, SCARNA17, OSGIN2, EDA2R, E2F5, ATP6V1F, DIP2A, UBXN2B,
DCP2, KCTD6, ELAVL1, FAM193A, GAD2, CWC15, EIF1B, UBE2E1, ATP5ME, CMTM5, LAMTOR4, SPCS1, SLC26A3, SYNPR, TRAPPC10, C1orf53, USP24, FIG4, TADA2B, ZNF3, CRBN, ARIH2OS, CIITA, NICOL1, CRCP,
PPM1D, THAP6, LOC100130452, NEXMIF, TXK, NGLY1, NUDT2, TPH1, ATP2A1, ENOPH1, FAM13B, RSPO2, CPT2, PET100, GPD1L, TTC36, CMC1, NPRL2, FBXO16, OGG1, ZNF83, NDUFAF3, KIF9, CCR9, GPX4,
PDHB, LOC339352, BCL9, RNF215, UBXN6, KLHL41, CXXC5, NECAB2, ADAT3, KCNT2, KRTAP19-3, UPRT, TRAPPC9, RPS4Y1, ZNF396, MAP3K19, ALDH8A1, NAA11, DNTT, PMS1, LILRB1, LOC401068, ZNF830, VSIG2, OR10J1,
FLVCR1-DT, TAS2R41, RPS3, CCDC90B, DTNBP1, SH3BP5L, HEMK1, ZNF295-AS1, CUTA, CSN1S1, PANK1, GATD1, PACRGL, CHRDL1, ABRAXAS1, GUCY1A2, MAN2A2, RAB24, DPM3, FRMD1, PCM1, ZIM3, FAM181A, NDUFS1, MRGPRX1,
GATD3, TAPT1, YTHDC1, RFC1, LOC100507634, C1orf52, PER3P1, KIAA0232, LINC00261, GLCCI1, OCIAD1, SLC18A1, NFXL1, RALGAPA2, PMPCB, CAPN7, GKAP1, SLC25A12, ECH1, ZNF835, BAG1, REPIN1, SLC17A8, C15orf61, CNNM3,
TAMM41, NDUFA2, EXOC6, GAPDHS, MYG1, SCP2D1, COL19A1, CRELD1, UQCC5, JTB, TMEM126B, ZMYM3, MYO1H, ANKRD13C, FDFT1, AQP4-AS1, GUSB, SCP2, HFM1, NAA38, LOC100652972, CHD6, ZBED11, MRPS25, OR5P2,
WDR49, NCAM2, CCDC174, PTPRJ, PDS5A, PSIP1, TF, PMS2P1, CYB5R5, WDR4, MLANA, MANEAL, BPTF, KTI12, PIK3R3, UFSP1, PCDH17, GCC2, MBTD1, OXLD1, NDUFA5, TRPM6, CNTD1, LOC100505932, IGLV7-43,
LINC00515, ATP5MF, RSPO4, CFAP36, ACADSB, WDR6, MRE11, SCAND1, DYNC2I1, PLEKHG7, PGBD2, CNR1, ZNF549, PRPF38A, MAGI1, LCE1B, RGS9BP, ANKRD17, MAGEE2, MDM4, SCRN3, DCAF16, ZFP42, ANKRD1, CYP2R1
